# monoatomic cation transport

Organism: Homo sapiens
Source: Gene Ontology annotations
Aspect: biological process
Further genes annotated only to more specific terms: 729
Evidence codes: IBA biological aspect of ancestor; IDA direct assay; IEA electronic annotation; IMP mutant phenotype; ISS sequence or structural similarity; NAS non-traceable author statement; TAS traceable author statement

The directed movement of a monoatomic cation, into, out of or within a cell, or between cells, by means of some agent such as a transporter or pore. Monatomic cations (also called simple cations) are positively charged ions consisting of exactly one atom.

Genes annotated directly (20):
- CNGB3 (cyclic nucleotide gated channel subunit beta 3): involved in, IDA PMID:24164424
- CHRNB1 (cholinergic receptor nicotinic beta 1 subunit): involved in, IMP PMID:8872460; IEA
- GRIN1 (glutamate ionotropic receptor NMDA type subunit 1): involved in, IDA PMID:7685113
- CNGB1 (cyclic nucleotide gated channel subunit beta 1): involved in, IDA PMID:24164424
- ATP10D (ATPase phospholipid transporting 10D (putative)): involved in, NAS PMID:12532265
- TMEM63C (transmembrane protein 63C): involved in, IDA PMID:24503647
- CNGA3 (cyclic nucleotide gated channel subunit alpha 3): involved in, IMP PMID:24164424
- CALHM1 (calcium homeostasis modulator 1): involved in, IDA PMID:22711817
- PANX2 (pannexin 2): involved in, IEA; IBA
- PANX3 (pannexin 3): involved in, IEA; IBA
- TRPC6 (transient receptor potential cation channel subfamily C member 6): involved in, TAS PMID:9930701
- PKD1L3 (polycystin 1 like 3, transient receptor potential channel interacting): involved in, ISS
- TRPM3 (transient receptor potential cation channel subfamily M member 3): acts upstream of or within, IDA PMID:15824111
- HCN4 (hyperpolarization activated cyclic nucleotide gated potassium channel 4): involved in, IDA PMID:12750403
- PIEZO2 (piezo type mechanosensitive ion channel component 2): involved in, ISS
- MCOLN1 (mucolipin TRP cation channel 1): involved in, NAS PMID:11030752
- SLC39A1 (solute carrier family 39 member 1): involved in, TAS PMID:10610721
- PKD2L1 (polycystin 2 like 1, transient receptor potential cation channel): involved in, ISS; IEA
- PIEZO1 (piezo type mechanosensitive ion channel component 1 (Er blood group)): involved in, ISS
- PANX1 (pannexin 1): involved in, IDA PMID:17036048; IEA; IBA

Genes annotated directly: involved in, IEA (33):
SLC41A1 SLC30A3 ATP7A SLC30A8 SLC9A1 SLC9B1 SLC9B1P1 FXYD2 CHRND SLC30A4 SLC41A3 SLC30A5 SLC30A10 SLC9C1 SLC30A9 SLC9A9 SLC9A6 SLC9A2 SLC9A8 SLC30A1 SLC9D1 SLC41A2 SLC9B2 SLC9A4 SLC30A6
SLC9A7 SLC30A7 CHRNA1 ATP7B SLC9A5 SLC9A3 SLC9C2 SLC30A2

Identifier: GO:0006812
Parent terms: is a monoatomic ion transport
Child terms with annotated genes: metal ion transport (608); monoatomic cation transmembrane transport (689)
